bromocriptine
Homo sapiens, Probes & Drugs

Targets (21):
- ADRA1A (adrenoceptor alpha 1A): biochemical pActivity 8.38
- ADRA1B (adrenoceptor alpha 1B): biochemical pActivity 8.86
- ADRA1D (adrenoceptor alpha 1D): biochemical pActivity 8.95
- ADRA2A (adrenoceptor alpha 2A): biochemical pActivity 7.96
- ADRA2B (adrenoceptor alpha 2B): biochemical pActivity 7.46
- ADRA2C (adrenoceptor alpha 2C): biochemical pActivity 7.55
- ADRB1 (adrenoceptor beta 1): biochemical pActivity 6.23
- ADRB2 (adrenoceptor beta 2): biochemical pActivity 6.13
- DRD1 (dopamine receptor D1): biochemical pActivity 6.16
- DRD2 (dopamine receptor D2): biochemical pActivity 8.0
- DRD3 (dopamine receptor D3): biochemical pActivity 8.17
- DRD4 (dopamine receptor D4): biochemical pActivity 6.43
- DRD5 (dopamine receptor D5): biochemical pActivity 6.3
- HTR1A (5-hydroxytryptamine receptor 1A): biochemical pActivity 7.74
- HTR1B (5-hydroxytryptamine receptor 1B): biochemical pActivity 6.45
- HTR1D (5-hydroxytryptamine receptor 1D): biochemical pActivity 7.97
- HTR2A (5-hydroxytryptamine receptor 2A): biochemical pActivity 6.97
- HTR2B (5-hydroxytryptamine receptor 2B): biochemical pActivity 7.25
- HTR2C (5-hydroxytryptamine receptor 2C): biochemical pActivity 6.13
- HTR6 (5-hydroxytryptamine receptor 6): biochemical pActivity 7.48
- HTR7 (5-hydroxytryptamine receptor 7): biochemical pActivity 7.31
